Relations of Homo sapiens GTF2I in MSigDB transcription factor motif sets, through Pathway Commons

GTF2I has its expression controlled by HNF4A; HSF1; HSF2; LEF1; NF1; SP1; SREBF1; TCF3.